Organism: Caenorhabditis elegans
Source: Alliance of Genome Resources disease annotations
Evidence codes: IEA electronic annotation

Associated genes (160):
- adm-2: implicated via orthology, IEA based on ADAM28 (Hsa)
- K02F3.12: implicated via orthology, IEA based on RECQL (Hsa)
- cyp-34A2: implicated via orthology, IEA based on CYP2A6 (Hsa)
- acr-8: implicated via orthology, IEA based on CHRNA5 (Hsa)
- T13H5.8: implicated via orthology, IEA based on CLPTM1L (Hsa)
- unc-63: implicated via orthology, IEA based on CHRNA5 (Hsa)
- xpc-1: implicated via orthology, IEA based on XPC (Hsa); IEA based on Xpc (Mmu)
- acn-1: implicated via orthology, IEA based on ACE (Hsa)
- fut-5: marker via orthology, IEA based on FUT7 (Hsa)
- sams-5: implicated via orthology, IEA based on MAT2A (Hsa)
- cyp-35B1: implicated via orthology, IEA based on CYP2A6 (Hsa)
- gpx-4: marker via orthology, IEA based on GPX3 (Hsa)
- glb-14: marker via orthology, IEA based on HBB (Hsa)
- cki-1: marker via orthology, IEA based on Cdkn1b (Rno)
- idh-2: implicated via orthology, IEA based on IDH2 (Hsa)
- crt-1: marker via orthology, IEA based on CALR (Hsa)
- ddr-2: implicated via orthology, IEA based on DDR2 (Hsa)
- C29A12.6 (VWFA domain-containing protein): implicated via orthology, IEA based on COL6A5 (Hsa)
- cyp-33C1: implicated via orthology, IEA based on CYP2A6 (Hsa)
- fut-3: marker via orthology, IEA based on FUT7 (Hsa)
- cyp-33C5: implicated via orthology, IEA based on CYP2A6 (Hsa)
- R09H10.3 (putative 5-hydroxyisourate hydrolase R09H10.3): marker via orthology, IEA based on TTR (Hsa)
- mig-5: implicated via orthology, IEA based on DVL3 (Hsa)
- cyp-33C6: implicated via orthology, IEA based on CYP2A6 (Hsa)
- gst-10: implicated via orthology, IEA based on GSTM1 (Hsa)
- trt-1: marker via orthology, IEA based on TERT (Hsa)
- dsh-2: implicated via orthology, IEA based on DVL3 (Hsa)
- xpg-1: marker via orthology, IEA based on ERCC5 (Hsa)
- csb-1: implicated via orthology, IEA based on ERCC6 (Hsa)
- eco-1: marker via orthology, IEA based on ESCO2 (Hsa)
- gro-1: implicated via orthology, IEA based on MOD5 (Sce)
- tes-1: implicated via orthology, IEA based on TES (Hsa)
- cyp-35A2: implicated via orthology, IEA based on CYP2A6 (Hsa)
- F53H4.6: implicated via orthology, IEA based on ERCC6 (Hsa)
- gpx-3: marker via orthology, IEA based on GPX3 (Hsa) | implicated via orthology, IEA based on GPX1 (Hsa)
- acr-25 (AcetylCholine Receptor): implicated via orthology, IEA based on CHRNA7 (Hsa)
- hrpl-1: implicated via orthology, IEA based on HNRNPL (Hsa)
- egl-15: implicated via orthology, IEA based on FGFR2 (Hsa)
- acs-4: marker via orthology, IEA based on ACSL3 (Hsa)
- cyp-33A1: implicated via orthology, IEA based on CYP2A6 (Hsa)
- acr-3: implicated via orthology, IEA based on CHRNB4 (Hsa)
- R02F2.1 (Cyclin-like domain-containing protein): marker via orthology, IEA based on CCNG1 (Hsa)
- sams-3: implicated via orthology, IEA based on MAT2A (Hsa)
- pdr-1: implicated via orthology, IEA based on PRKN (Hsa)
- acr-11: implicated via orthology, IEA based on CHRNA7 (Hsa)
- cyp-33C2: implicated via orthology, IEA based on CYP2A6 (Hsa)
- mlt-7: implicated via orthology, IEA based on MPO (Hsa)
- fasn-1: marker via orthology, IEA based on FASN (Hsa)
- pat-2: implicated via orthology, IEA based on ITGAV (Hsa)
- ptp-2: implicated via orthology, IEA based on PTPN11 (Hsa)
- mes-2 (Histone-lysine N-methyltransferase mes-2): implicated via orthology, IEA based on EZH2 (Hsa)
- blmp-1: marker via orthology, IEA based on PRDM1 (Hsa)
- acr-9 (AcetylCholine Receptor): implicated via orthology, IEA based on CHRNA7 (Hsa)
- daf-2: implicated via orthology, IEA based on IGF1R (Hsa)
- fut-4: marker via orthology, IEA based on FUT7 (Hsa)
- sams-1: implicated via orthology, IEA based on MAT2A (Hsa)
- skpo-1: implicated via orthology, IEA based on MPO (Hsa)
- acr-10: implicated via orthology, IEA based on CHRNA7 (Hsa)
- sams-4: implicated via orthology, IEA based on MAT2A (Hsa)
- ced-3: implicated via orthology, IEA based on CASP8 (Hsa)
- cyp-33E1: implicated via orthology, IEA based on CYP2A6 (Hsa)
- let-756: implicated via orthology, IEA based on Fgf9 (Mmu)
- rtel-1: implicated via orthology, IEA based on RTEL1 (Hsa)
- cyp-34A1: implicated via orthology, IEA based on CYP2A6 (Hsa)
- rict-1 (RICTOR_N domain-containing protein;Rapamycin-insensitive companion of mTOR domain-containing protein): implicated via orthology, IEA based on RICTOR (Hsa)
- hmp-2: marker via orthology, IEA based on CTNNB1 (Hsa)
- F21G4.1: marker via orthology, IEA based on SLCO1B3 (Hsa)
- csp-3: implicated via orthology, IEA based on CASP8 (Hsa)
- cyp-35A3: implicated via orthology, IEA based on CYP2A6 (Hsa)
- age-1: implicated via orthology, IEA based on PIK3CA (Hsa)
- bris-1: implicated via orthology, IEA based on IQSEC1 (Hsa)
- paa-1: implicated via orthology, IEA based on PPP2R1B (Hsa)
- alr-1 (Homeobox ARX homolog alr-1): implicated via orthology, IEA based on ALX4 (Hsa)
- C53B4.3: implicated via orthology, IEA based on SLC67A1 (Hsa)
- gap-2: implicated via orthology, IEA based on DAB2IP (Hsa)
- bmk-1: implicated via orthology, IEA based on CIN8 (Sce)
- pha-4: implicated via orthology, IEA based on FOXA1 (Hsa)
- jmjd-2: marker via orthology, IEA based on KDM4A (Hsa), KDM4B (Hsa)
- cyp-33C8: implicated via orthology, IEA based on CYP2A6 (Hsa)
- nfm-1: implicated via orthology, IEA based on NF2 (Hsa)
- pole-1: implicated via orthology, IEA based on POLE (Hsa); IEA based on POL2 (Sce)
- glb-34: marker via orthology, IEA based on HBB (Hsa)
- cyp-35A1: implicated via orthology, IEA based on CYP2A6 (Hsa)
- cyp-35C1: implicated via orthology, IEA based on CYP2A6 (Hsa)
- acs-17: marker via orthology, IEA based on ACSL3 (Hsa)
- dagl-2: implicated via orthology, IEA based on DAGLA (Hsa)
- dsh-1: implicated via orthology, IEA based on DVL3 (Hsa)
- mkk-4: implicated via orthology, IEA based on MAP2K4 (Hsa)
- acr-14: implicated via orthology, IEA based on CHRNA7 (Hsa)
- cyp-35A4: implicated via orthology, IEA based on CYP2A6 (Hsa)
- cyp-35D1 (putative cytochrome P450 cyp-35D1): implicated via orthology, IEA based on CYP2A6 (Hsa)
- npp-21: implicated via orthology, IEA based on MLP1 (Sce)
- cyp-35A5: implicated via orthology, IEA based on CYP2A6 (Hsa)
- sod-3: implicated via orthology, IEA based on SOD2 (Hsa)
- src-2: implicated via orthology, IEA based on SRC (Hsa)
- F59F5.3: implicated via orthology, IEA based on CSF1R (Hsa) | marker via orthology, IEA based on CSF1R (Hsa)
- let-23: implicated via orthology, IEA based on EGFR (Hsa); IEA based on EGFR (Hsa), ERBB2 (Hsa)
- cyp-33C3: implicated via orthology, IEA based on CYP2A6 (Hsa)
- rsp-1: marker via orthology, IEA based on SRSF6 (Hsa)
- sod-2: implicated via orthology, IEA based on SOD2 (Hsa)
- cyp-33D3: implicated via orthology, IEA based on CYP2A6 (Hsa)
- cyp-33C4: implicated via orthology, IEA based on CYP2A6 (Hsa)
- met-2 (Histone-lysine N-methyltransferase met-2): implicated via orthology, IEA based on SETDB1 (Hsa)
- cyp-33E2: implicated via orthology, IEA based on CYP2A6 (Hsa)
- Y71G12B.27: implicated via orthology, IEA based on CKS1 (Sce)
- fut-6: marker via orthology, IEA based on FUT7 (Hsa)
- ssu-1: implicated via orthology, IEA based on SULT1A1 (Hsa)
- acr-19: implicated via orthology, IEA based on CHRNA7 (Hsa)
- lrp-2: implicated via orthology, IEA based on LRP1B (Hsa)
- trp-2: implicated via orthology, IEA based on TRPC4 (Hsa)
- stim-1: implicated via orthology, IEA based on STIM1 (Hsa)
- lin-45: implicated via orthology, IEA based on BRAF (Hsa)
- cyp-33D1: implicated via orthology, IEA based on CYP2A6 (Hsa)
- hst-3.2: implicated via orthology, IEA based on HS3ST2 (Hsa)
- mlh-1: implicated via orthology, IEA based on MLH1 (Hsa)
- zmp-5: implicated via orthology, IEA based on MMP1 (Hsa) | marker via orthology, IEA based on MMP3 (Hsa)
- sap-49: implicated via orthology, IEA based on SF3B4 (Hsa)
- R193.2: implicated via orthology, IEA based on COL6A5 (Hsa)
- src-1: implicated via orthology, IEA based on SRC (Hsa)
- ceh-53 (Homeobox domain-containing protein): implicated via orthology, IEA based on ALX4 (Hsa)
- cyp-33C9: implicated via orthology, IEA based on CYP2A6 (Hsa)
- acr-15: implicated via orthology, IEA based on CHRNA7 (Hsa)
- rac-2: implicated via orthology, IEA based on RAC1 (Hsa)
- atl-1: implicated via orthology, IEA based on ATR (Hsa)
- F32H2.6: marker via orthology, IEA based on FASN (Hsa)
- rsp-2: marker via orthology, IEA based on SRSF6 (Hsa)
- skpo-2: implicated via orthology, IEA based on MPO (Hsa)
- unc-38: implicated via orthology, IEA based on CHRNA3 (Hsa), CHRNA5 (Hsa); IEA based on CHRNA3 (Hsa)
- sax-3: implicated via orthology, IEA based on Robo1 (Mmu)
- cki-2: implicated via orthology, IEA based on Cdkn1c (Rno) | marker via orthology, IEA based on Cdkn1b (Rno), Cdkn1c (Rno)
- trp-1: implicated via orthology, IEA based on TRPC7 (Hsa)
- rbm-5 (RNA-binding protein 5): implicated via orthology, IEA based on RBM10 (Hsa)
- acr-7: implicated via orthology, IEA based on CHRNA7 (Hsa)
- chd-3: implicated via orthology, IEA based on CHD4 (Hsa)
- msh-2: implicated via orthology, IEA based on MSH2 (Hsa)
- mef-2: marker via orthology, IEA based on MEF2D (Hsa)
- cyp-33B1: implicated via orthology, IEA based on CYP2A6 (Hsa)
- cyp-33C11 (CYtochrome P450 family): implicated via orthology, IEA based on CYP2A6 (Hsa)
- cyp-44A1: marker via orthology, IEA based on CYP24A1 (Hsa) | implicated via orthology, IEA based on CYP24A1 (Hsa)
- Y32F6B.1: marker via orthology, IEA based on SLCO1B3 (Hsa)
- gst-23: implicated via orthology, IEA based on GSTM1 (Hsa)
- elt-1: marker via orthology, IEA based on GATA1 (Hsa)
- acr-16: implicated via orthology, IEA based on CHRNA7 (Hsa)
- rnst-2: implicated via orthology, IEA based on RNASET2 (Hsa)
- let-418: implicated via orthology, IEA based on CHD4 (Hsa)
- sli-1: implicated via orthology, IEA based on CBLB (Hsa)
- ZK697.8: marker via orthology, IEA based on TTR (Hsa)
- xrn-2: implicated via orthology, IEA based on XRN2 (Hsa)
- let-60: implicated via orthology, IEA based on KRAS (Hsa), Kras (Mmu) | marker via orthology, IEA based on KRAS (Hsa)
- cyp-34A10: implicated via orthology, IEA based on CYP2A6 (Hsa)
- zmp-6: marker via orthology, IEA based on MMP3 (Hsa)
- swsn-7: implicated via orthology, IEA based on ARID2 (Hsa)
- cyp-33C7: implicated via orthology, IEA based on CYP2A6 (Hsa)
- eat-2: implicated via orthology, IEA based on CHRNA7 (Hsa)
- cks-1: implicated via orthology, IEA based on CKS1 (Sce)
- sek-6: implicated via orthology, IEA based on MAP2K4 (Hsa)
- gpx-5: marker via orthology, IEA based on GPX3 (Hsa)
- cyp-36A1: implicated via orthology, IEA based on CYP2A6 (Hsa)
- cah-5: implicated via orthology, IEA based on CA12 (Hsa) | marker via orthology, IEA based on CA12 (Hsa)
- aco-1: implicated via orthology, IEA based on IREB2 (Hsa)

Further genes annotated to more specific terms (269):
aak-1, aak-2, aap-1, aat-1, aat-2, aat-3, abce-1, abl-1, acr-21, adah-1, akt-1, akt-2, ampd-1, amx-3, apc-2, arx-7, atgp-1, atgp-2, atm-1, B0205.4, bcl-11, ben-1, brc-1, C01G5.5, C18H7.4,
C25A8.5, C29F7.3, C35E7.10, C45B11.6, C46H11.3, C55C3.4, cdc-73, cdd-1, cdd-2, cdh-4, cdk-4, cec-1, ced-2, ced-9, ceh-2, chil-11, chil-13, chil-15, chil-17, chil-18, chil-2, chil-23, chil-24, chil-8, cht-1,
cnp-2, coh-1, cone-1, cri-2, cyc-2.1, cyc-2.2, cyd-1, cye-1, daf-1, daf-12, daf-18, dcr-1, dep-1, dpf-2, dre-1, eef-2, efk-1, efl-1, egl-30, egrh-1, egrh-2, enpl-1, epi-1, ercc-1, ergi-3,
exc-14, F10E7.11, F11E6.8, F19C6.3, F23C8.7, F38H4.4, F40F8.1, F47E1.20, F53F1.2, F55F8.7, F56A4.3, F56A4.4, F57B9.8, F59A3.8, fbxo-11.2, fkh-7, frk-1, fubl-1, fubl-2, fubl-3, fubl-4, fum-1, fut-8, glt-4, gst-1,
gst-25, gst-41, hda-2, hif-1, him-10, hpl-1, hpl-2, hpo-15, hrpa-1, hsp-1, idh-1, jhdm-1, jmjd-3.2, jun-1, K03B8.6, kin-14, kin-24, kin-26, kin-32, kin-5, lad-2, lam-2, lect-2, let-268, let-363,
let-526, lip-1, M176.9, manf-1, mec-12, mec-7, mek-1, mek-2, met-1, mev-1, mif-1, mig-15, mrp-1, mrp-2, mrp-7, msh-5, mthf-1, mxl-1, mxl-3, ndc-80, nhr-116, nhr-129, nhr-136, nhr-141, nhr-147,
nhr-148, nhr-149, nhr-152, nhr-154, nhr-168, nhr-173, nhr-206, nhr-207, nhr-208, nhr-209, nhr-221, nhr-23, nhr-36, nhr-48, nhr-60, nhr-93, pat-3, pbrm-1, pcaf-1, pdk-1, pes-1, pgp-1, pgp-12, pgp-14, pgp-2,
pgp-3, pgp-4, pgp-5, pgp-6, pgp-7, pgp-8, pgp-9, pkc-2, plc-3, psr-1, ptc-1, ptc-3, R05H5.4, rbr-2, rga-8, rme-2, rnr-1, rnr-2, rnt-1, rsf-1, rsp-3, rsp-4, scc-1, scpl-1, sdha-1,
sdha-2, sdn-1, sem-2, set-11, set-16, sex-1, sir-2.1, skpt-1, sma-2, sma-6, smd-1, snr-2, snr-6, spop-1, srp-8, sta-1, svh-5, swsn-4, swsn-9, T06C10.3, T21G5.1, T25B9.4, tba-1, tba-2, tba-4,
tba-7, tba-8, tba-9, tbb-1, tbb-2, tbb-4, tcab-1, tent-5, thk-1, tns-1, top-2, trf-1, trpa-1, ubr-5, ugt-37, ugt-39, ugt-40, ugt-41, ugt-42, ugt-52, ugt-61, ugt-62, unc-116, utx-1, ver-1,
ver-3, ver-4, W01A11.1, W01C8.5, xnp-1, xpb-1, xpd-1, xpo-1, Y116A8C.24, Y39G8B.1, Y39G8B.2, Y43C5B.2, Y45G12C.3, Y46B2A.3, ZC581.7, zfh-2, ZK622.1, ZK688.5, ztf-16

Disease: lung cancer
A respiratory system cancer that is located in the lung.
Identifier: DOID:1324
Synonyms: cancer of lung; cancer of the lung; lung cancers; MAP3K8-RELATED CONDITION; PPP2R1B-RELATED CONDITION; pulmonary cancer
Parent terms: is a respiratory system cancer; is a Lung Neoplasms
Child terms with annotated genes: bronchus cancer (326); lung carcinoma (337); pulmonary blastoma (2); adenosquamous lung carcinoma (1); pulmonary neuroendocrine tumor (2)
